# Increased Circulating Interleukin-18 Level MP:0008635

Organism: Mus musculus
Source: Enrichr library MGI Mammalian Phenotype Level 4 2024
Set type: genes associated with a phenotype
Resource: http://www.informatics.jax.org/

Genes (9):
- C1qtnf4 (C1q and tumor necrosis factor related protein 4)
- Casp12 (caspase 12)
- Ctse (cathepsin E)
- Il18bp (interleukin 18 binding protein)
- Il1r1 (interleukin 1 receptor, type I)
- Krt1 (keratin 1)
- Nlrp3 (NLR family, pyrin domain containing 3)
- Prf1 (perforin 1 (pore forming protein))
- Slc33a1 (solute carrier family 33 (acetyl-CoA transporter), member 1)
